kir3ds1
Homo sapiens, Harmonizome dataset GeneRIF Biological Term Annotations

killer cell immunoglobulin-like receptor, three domains, short cytoplasmic tail, 1. Killer cell immunoglobulin-like receptors (KIRs) are transmembrane glycoproteins expressed by natural killer cells and subsets of T cells. The KIR genes are polymorphic and highly homologous and they are found in a cluster on chromosome 19q13.4 within the 1 Mb leukocyte receptor complex (LRC). The gene content of the KIR gene cluster varies among haplotypes, although several "framework" genes are found in all haplotypes (KIR3DL3, KIR3DP1, KIR3DL4, KIR3DL2). The KIR proteins are classified by the number of extracellular immunoglobulin domains (2D or 3D) and by whether they have a long (L) or short (S) cytoplasmic domain. KIR proteins with the long cytoplasmic domain transduce inhibitory signals upon ligand binding via an immune tyrosine-based inhibitory motif (ITIM), while KIR proteins with the short cytoplasmic domain lack the ITIM motif and instead associate with the TYRO protein tyrosine kinase binding protein to transduce activating signals. The ligands for several KIR proteins are subsets of HLA class I molecules; thus, KIR proteins are thought to play an important role in regulation of the immune response. Alternatively spliced transcript variants encoding different isoforms have been found for this gene. [provided by RefSeq, Aug 2013] (NCBI Entrez Gene Database, 3813)

Set type: biological term
Association: gene-biological term associations from literature-supported statements describing functions of genes
Measurement: association by literature curation

Genes (14):
- HLA-B (major histocompatibility complex, class I, B)
- HLA-C (major histocompatibility complex, class I, C)
- KIR2DL3 (killer cell immunoglobulin like receptor, two Ig domains and long cytoplasmic tail 3)
- KIR2DL5A (killer cell immunoglobulin like receptor, two Ig domains and long cytoplasmic tail 5A)
- KIR2DL5B (killer cell immunoglobulin like receptor, two Ig domains and long cytoplasmic tail 5B)
- KIR2DS1 (killer cell immunoglobulin like receptor, two Ig domains and short cytoplasmic tail 1)
- KIR2DS2 (killer cell immunoglobulin like receptor, two Ig domains and short cytoplasmic tail 2)
- KIR2DS3 (killer cell immunoglobulin like receptor, two Ig domains and short cytoplasmic tail 3)
- KIR2DS4 (killer cell immunoglobulin like receptor, two Ig domains and short cytoplasmic tail 4 (gene/pseudogene))
- KIR2DS5 (killer cell immunoglobulin like receptor, two Ig domains and short cytoplasmic tail 5)
- KIR3DL1 (killer cell immunoglobulin like receptor, three Ig domains and long cytoplasmic tail 1)
- KIR3DS1 (killer cell immunoglobulin like receptor, three Ig domains and short cytoplasmic tail 1)
- SLC11A1 (solute carrier family 11 member 1)
- TYROBP (transmembrane immune signaling adaptor TYROBP)
